acute retinal necrosis syndrome
Mus musculus, Alliance of Genome Resources disease annotations

Mild to fulminant necrotizing vaso-occlusive retinitis associated with a high incidence of retinal detachment and poor vision outcome.

Identifier: DOID:3611
Synonyms: acute retinal necroses; acute retinal necrosis
Parent terms: is a retinitis
Evidence codes: IEA electronic annotation

Associated genes (17):
- H2-M10.2 (histocompatibility 2, M region locus 10.2): implicated via orthology, IEA based on HLA-B (Hsa)
- H2-T23 (histocompatibility 2, T region locus 23): implicated via orthology, IEA based on HLA-B (Hsa)
- H2-Q7 (histocompatibility 2, Q region locus 7): implicated via orthology, IEA based on HLA-B (Hsa)
- H2-Q1 (histocompatibility 2, Q region locus 1): implicated via orthology, IEA based on HLA-B (Hsa)
- Ifng (interferon gamma): marker via orthology, IEA based on IFNG (Hsa)
- H2-M2 (histocompatibility 2, M region locus 2): implicated via orthology, IEA based on HLA-B (Hsa)
- H2-M10.4 (histocompatibility 2, M region locus 10.4): implicated via orthology, IEA based on HLA-B (Hsa)
- H2-D1 (histocompatibility 2, D region locus 1): implicated via orthology, IEA based on HLA-B (Hsa)
- H2-L (histocompatibility 2, D region locus L): implicated via orthology, IEA based on HLA-B (Hsa)
- H2-M3 (histocompatibility 2, M region locus 3): implicated via orthology, IEA based on HLA-B (Hsa)
- H2-Q4 (histocompatibility 2, Q region locus 4): implicated via orthology, IEA based on HLA-B (Hsa)
- H2-Q10 (histocompatibility 2, Q region locus 10): implicated via orthology, IEA based on HLA-B (Hsa)
- H2-M10.1 (histocompatibility 2, M region locus 10.1): implicated via orthology, IEA based on HLA-B (Hsa)
- H2-Q6 (histocompatibility 2, Q region locus 6): implicated via orthology, IEA based on HLA-B (Hsa)
- H2-Q2 (histocompatibility 2, Q region locus 2): implicated via orthology, IEA based on HLA-B (Hsa)
- H2-K1 (histocompatibility 2, K1, K region): implicated via orthology, IEA based on HLA-B (Hsa)
- H2-Q8 (histocompatibility 2, Q region locus 8): implicated via orthology, IEA based on HLA-B (Hsa)
